Organism: Mus musculus
Source: MSigDB 2026.2.Mm, Mammalian Phenotype Ontology

Members (18):
Crym, Pax8, Med1, Ncor1, Ttr, Thra, Slc5a5, Ghr, Dio3, Tg, Edn2, Arrdc3, Trhr, Tshr, Itprid2, Slc26a7, Igsf1, Frk

Gene list: MP_DECREASED_CIRCULATING_TRIIODOTHYRONINE_LEVEL
reduced amount of a thyroid hormone present in the blood that regulates growth and development, controls some metabolic processes and body temperature, and negatively regulates secretion of thyrotropin by the pituitary gland
Exact source: MP:0005479
